cyclin A2-CDK2 complex (GO:0097124)
Homo sapiens, miEAA, GO Annotations indirect mature

microRNAs (115):
hsa-miR-2116-3p, hsa-miR-200c-3p, hsa-miR-575, hsa-miR-130b-3p, hsa-miR-26b-5p, hsa-miR-7154-3p, hsa-miR-4290, hsa-miR-103a-3p, hsa-miR-10b-5p, hsa-miR-197-3p, hsa-miR-524-5p, hsa-miR-500b-5p, hsa-miR-6856-3p, hsa-miR-4705, hsa-miR-148a-3p, hsa-miR-211-3p, hsa-miR-132-3p, hsa-miR-450b-3p, hsa-miR-27b-3p, hsa-miR-6894-5p, hsa-miR-4498, hsa-miR-6754-5p, hsa-miR-6757-3p, hsa-miR-5787, hsa-miR-130a-3p,
hsa-miR-152-3p, hsa-miR-5088-5p, hsa-miR-6849-3p, hsa-miR-10b-3p, hsa-miR-29c-3p, hsa-miR-532-3p, hsa-miR-376a-3p, hsa-miR-4713-5p, hsa-miR-1468-3p, hsa-miR-20b-5p, hsa-miR-3158-3p, hsa-miR-2909, hsa-miR-362-5p, hsa-miR-6804-5p, hsa-miR-4505, hsa-miR-3150b-3p, hsa-miR-1296-5p, hsa-miR-5582-5p, hsa-miR-6802-5p, hsa-miR-4270, hsa-miR-8071, hsa-miR-660-5p, hsa-miR-98-5p, hsa-miR-223-3p, hsa-miR-762,
hsa-miR-4441, hsa-miR-765, hsa-miR-302a-3p, hsa-miR-6847-5p, hsa-miR-4295, hsa-miR-361-5p, hsa-miR-345-3p, hsa-miR-548aj-5p, hsa-miR-302b-3p, hsa-miR-548x-5p, hsa-miR-6779-3p, hsa-miR-6835-3p, hsa-miR-3666, hsa-miR-766-5p, hsa-miR-124-3p, hsa-miR-29a-3p, hsa-miR-302d-3p, hsa-miR-146a-5p, hsa-miR-4772-5p, hsa-miR-155-5p, hsa-miR-22-3p, hsa-miR-4492, hsa-miR-3916, hsa-let-7b-5p, hsa-miR-5186,
hsa-miR-2681-5p, hsa-miR-5591-3p, hsa-miR-4731-5p, hsa-miR-4676-5p, hsa-miR-4446-3p, hsa-miR-193b-3p, hsa-miR-892b, hsa-miR-769-3p, hsa-miR-638, hsa-miR-212-3p, hsa-miR-335-5p, hsa-miR-301a-3p, hsa-miR-6872-3p, hsa-miR-6859-5p, hsa-miR-7976, hsa-miR-5001-5p, hsa-miR-548e-5p, hsa-miR-301b-3p, hsa-miR-3189-3p, hsa-miR-4784, hsa-miR-150-5p, hsa-miR-372-3p, hsa-miR-148b-3p, hsa-miR-19b-3p, hsa-miR-7977,
hsa-miR-19a-3p, hsa-miR-622, hsa-miR-24-3p, hsa-miR-23b-3p, hsa-miR-454-3p, hsa-miR-6800-5p, hsa-miR-548f-5p, hsa-miR-3125, hsa-miR-548aw, hsa-miR-1825, hsa-miR-29b-3p, hsa-miR-4257, hsa-miR-885-5p, hsa-miR-548g-5p, hsa-miR-212-5p
